Transcription factor: NR2E1 (nuclear receptor subfamily 2 group E member 1)
Species: Homo sapiens
Database: ChEA3 tissue library, muscle
Content: genes co-expressed with the factor in samples of this tissue

Co-expressed genes (300):
GNGT1 NKX1-2 SMC1B USP33 ORC6 TMEM239 ELL2P3 AC008132.13 MMS22L TOPAZ1 RGSL1 RP11-526D8.7 CT476828.20 GAD2 CFAP65 KCTD19 KSR2 GPRC6A DNAH14 GJA10 TEX15 GPR12 MIPEPP2 BRS3 VN2R3P
GOLGA8F PABPC1P13 RFX4 EXD1 ADAD1 FHAD1 RP11-331G2.6 HHLA1 AC009299.4 HCFC2P1 RAB6C-AS1 HTR2C ZAN MC2R BEND4 UGT8 HYDIN XRCC2 DNAH7 SSX6P GNRHR2 CALB1 ELAVL4 RP4-791C19.1 RP11-341D18.2
AGGF1P2 REXO1L1P HRG GRID2 FGL1 NOL4 DCAF8L2 ANKRD31 ROCK1P1 OR52A1 PIWIL1 ST8SIA3 CSMD3 BOD1L2 TBC1D29P SPC25 NME7 MOBP CFAP43 PRDM9 GRIN2B KCNK10 ZNF72BP UPP2 TBC1D32
CUBNP1 TCTN1 PACRGL SKINT1L KLHL1 RP11-353J17.3 POTEC SLC7A9 OR2H1 SPMIP8 SLITRK5 LPA SPATA31D5P CT476828.21 CT476828.5 ARMC3 RP11-107P7.6 ABCA13 MAB21L3 PCSK5 GOLGA8K RP11-460G11.2 ZSCAN30 TCP10L3 TCAM1P
NLRP13 GABRG3 ZFRP1 CALCB CCR6 AC005281.1 MROH2B CHIAP2 C13orf42 GABRA1 LRRIQ1 IQCF3 AC125634.1 COL6A5 OR6C66P RAD51AP2 SCD5 DZANK1 SFTPB NEUROD4 POU6F2 SCGB3A2 DSG4 XKR7 ELL2P4
OFCC1 MTAP GALNTL5 GOLGA8CP TBC1D8B NOS2P3 OR11A1 LRTM3 TESMIN AC009091.1 KCNJ15 AMER2 CCDC122 CEP43 DNAJC10 SRD5A1 SEMG2 TMEM232 ODF2L SLC22A8 BARX2 THUMPD1 ARHGAP42P4 USH2A TMCO5A
SCIN ADAM29 SVOPL CLDN10 SPEF2 FAM9B SSX3 GABRG2 CDC27P1 DYNAP TMEM45A CTAGE13P DLGAP2 MORC4 RP11-749H20.3 TDRD5 ABCC13 PRDM7 USP17L9P CFAP54 DCDC1 TMEM212 AC105342.1 BLOC1S6 MTCO3P39
UGT2A1 LDHAL6CP TRPM1 TEX9 SRRM4 HTN1 DMBX1 SFT2D2 ABHD12B CYP46A1 FOXD4L5 CCDC169 PIK3C2G MIPOL1 SLCO1A2 CNGB3 ARHGAP42P5 CTCFL CHMP1B2P TYR RP1-274L7.4 TEX13C DNAH6 POU2AF1 RP1-172B20.6
CTD-2311M21.2 ASB3 AC018717.2 CYSLTR1 DMC1 FIRRM RP11-626K17.5 C8orf34 LRRK1 ANKRD20A3P ASTN2 IL5RA RP11-308D16.2 GABRG1 ZNF355P GLIPR1L2 FCRL5 AC092646.1 INTU COL6A4P1 PPIAL4G ORC4 KCNV1 CDH7 DUX4L26
TPD52L3 CLN5 POTED FOXI3 EFHC1 FTO ST18 KLRD1 KPNA5 AL023806.1 ADGRV1 SLC12A3 CPN2 TRAPPC3L CYP2C9 CCDC144A RP11-153M7.3 ZNF37BP TRPC5 NIBAN3 SLC9A4 SCN10A ANKRD20A8P GRAMD4P3 FBXO24
USP17L11 PCDHA4 FCRL4 FMO10P C18orf63 GOLGA6L22 MCOLN2 RP1 ADH4 EIF4E STK33 CFAP69 OR4A14P CFHR4 MYT1L GOLGA6L6 KYNU PLA2G4D ADGRG4 NPB NLRP14 ATP5F1AP10 CCDC125 LRRC9 C4orf36
WHAMMP2 PARP15 KIAA1328 XKR9 BAGE2 RAB6D ZKSCAN3 EFCAB6 IYD TESPA1 ZNF788P CDC27P3 CYP7A1 EPPIN OTUD7A RD3 PAK5 MORC1 AC008565.1 CLLU1 AOX3P UTS2B FAM228B PRORY ANKRD36BP2
